Organism: Homo sapiens
Source: Enrichr library BioPlex 2017
Set type: proteins that physically interact with the named protein or belong to its complex
Resource: http://bioplex.hms.harvard.edu/

Genes (86):
- MRPS9 (mitochondrial ribosomal protein S9)
- KRR1 (KRR1 small subunit processome component)
- RPS6 (ribosomal protein S6)
- NMNAT1 (nicotinamide nucleotide adenylyltransferase 1)
- GADD45GIP1 (GADD45G interacting protein 1)
- RPL36 (ribosomal protein L36)
- RPL37A (ribosomal protein L37a)
- PUM3 (pumilio RNA binding family member 3)
- DDX27 (DEAD-box helicase 27)
- H1-1 (H1.1 linker histone, cluster member)
- UPF1 (UPF1 RNA helicase and ATPase)
- RPL12 (ribosomal protein L12)
- YBX3 (Y-box binding protein 3)
- NSA2 (NSA2 ribosome biogenesis factor)
- RPL18A (ribosomal protein L18a)
- HP1BP3 (heterochromatin protein 1 binding protein 3)
- NOP2 (NOP2 nucleolar protein)
- RPL30 (ribosomal protein L30)
- DKC1 (dyskerin pseudouridine synthase 1)
- WDR46 (WD repeat domain 46)
- RPL8 (ribosomal protein L8)
- RRS1 (regulator of ribosome synthesis 1)
- BAZ1B (bromodomain adjacent to zinc finger domain 1B)
- RBM19 (RNA binding motif protein 19)
- RPL26 (ribosomal protein L26)
- GLYR1 (glyoxylate reductase 1 homolog)
- STAU1 (staufen double-stranded RNA binding protein 1)
- LIN28B (lin-28 RNA binding posttranscriptional regulator B)
- NOL12 (nucleolar protein 12)
- H1-6 (H1.6 linker histone, cluster member)
- PPAN-P2RY11 (PPAN-P2RY11 readthrough)
- DHX30 (DExH-box helicase 30)
- ZNF777 (zinc finger protein 777)
- NXF2 (nuclear RNA export factor 2)
- ZNF354A (zinc finger protein 354A)
- RPL17 (ribosomal protein L17)
- CNBP (CCHC-type zinc finger nucleic acid binding protein)
- PABPC4L (poly(A) binding protein cytoplasmic 4 like)
- PRDM15 (PR/SET domain 15)
- EBNA1BP2 (EBNA1 binding protein 2)
- STAU2 (staufen double-stranded RNA binding protein 2)
- NOP53 (NOP53 ribosome biogenesis factor)
- RPL7A (ribosomal protein L7a)
- DDX10 (DEAD-box helicase 10)
- MRPS35 (mitochondrial ribosomal protein S35)
- MAK16 (MAK16 homolog)
- ZCRB1 (zinc finger CCHC-type and RNA binding motif containing 1)
- KHNYN (KH and NYN domain containing)
- NSD2 (nuclear receptor binding SET domain protein 2)
- NGRN (neugrin, neurite outgrowth associated)
- RPL26L1 (ribosomal protein L26 like 1)
- NIFK (nucleolar protein interacting with the FHA domain of MKI67)
- BRIX1 (biogenesis of ribosomes BRX1)
- H1-3 (H1.3 linker histone, cluster member)
- RPS3A (ribosomal protein S3A)
- MPHOSPH10 (M-phase phosphoprotein 10)
- RPS8 (ribosomal protein S8)
- YBX1 (Y-box binding protein 1)
- RBM28 (RNA binding motif protein 28)
- NIP7 (nucleolar pre-rRNA processing protein NIP7)
- RPL32 (ribosomal protein L32)
- RBM34 (RNA binding motif protein 34)
- RPLP0 (ribosomal protein lateral stalk subunit P0)
- RRP8 (ribosomal RNA processing 8)
- RPL10A (ribosomal protein L10a)
- GTPBP4 (GTP binding protein 4)
- ZNF574 (zinc finger protein 574)
- LLPH (LLP homolog, long-term synaptic facilitation factor)
- GNL2 (G protein nucleolar 2)
- ZNF2 (zinc finger protein 2)
- ZBTB48 (zinc finger and BTB domain containing 48)
- H2AX (H2A.X variant histone)
- RPS13 (ribosomal protein S13)
- RPS15 (ribosomal protein S15)
- GPATCH4 (G-patch domain containing 4 (gene/pseudogene))
- MOV10 (Mov10 RNA helicase)
- RPL7 (ribosomal protein L7)
- TENT4B (terminal nucleotidyltransferase 4B)
- RPL18 (ribosomal protein L18)
- DGCR8 (DGCR8 microprocessor complex subunit)
- MRPS31 (mitochondrial ribosomal protein S31)
- H1-2 (H1.2 linker histone, cluster member)
- NOP16 (NOP16 nucleolar protein)
- RPL13 (ribosomal protein L13)
- LARP1 (La ribonucleoprotein 1, translational regulator)
- DDX24 (DEAD-box helicase 24)

Set: ZC3HAV1
